Organism: Homo sapiens
Source: Harmonizome dataset CTD Gene-Chemical Interactions
Set type: chemical
Association: gene-chemical associations by manual literature curation
Measurement: association by literature curation

Genes (30):
- CASP3 (caspase 3)
- NFE2L2 (NFE2 like bZIP transcription factor 2)
- PON1 (paraoxonase 1)
- IRS1 (insulin receptor substrate 1)
- HSPB1 (heat shock protein family B (small) member 1)
- COL3A1 (collagen type III alpha 1 chain)
- ACTA2 (actin alpha 2, smooth muscle)
- TRPA1 (transient receptor potential cation channel subfamily A member 1)
- GSTA5 (glutathione S-transferase alpha 5)
- MAPT (microtubule associated protein tau)
- AKR7A2 (aldo-keto reductase family 7 member A2)
- ALDH2 (aldehyde dehydrogenase 2 family member)
- ADGRE1 (adhesion G protein-coupled receptor E1)
- AKR1B1 (aldo-keto reductase family 1 member B)
- VEGFA (vascular endothelial growth factor A)
- AKR1A1 (aldo-keto reductase family 1 member A1)
- HRAS (HRas proto-oncogene, GTPase)
- CCL2 (C-C motif chemokine ligand 2)
- TNF (tumor necrosis factor)
- CTSS (cathepsin S)
- GLO1 (glyoxalase I)
- PECAM1 (platelet and endothelial cell adhesion molecule 1)
- CP (ceruloplasmin)
- AGER (advanced glycosylation end-product specific receptor)
- IL1B (interleukin 1 beta)
- TGFB1 (transforming growth factor beta 1)
- HIF1A (hypoxia inducible factor 1 subunit alpha)
- RELA (RELA proto-oncogene, NF-kB subunit)
- ALB (albumin)
- NOS2 (nitric oxide synthase 2)

Gene set: Pyruvaldehyde
Link: http://ctdbase.org/detail.go?type=chem&acc=D011765
